Organism: Homo sapiens
Source: Harmonizome dataset GTEx Tissue-Specific Aging Signatures
Set type: tissue sample
Association: gene-tissue sample associations by differential expression of gene across tissue samples
Measurement: gene expression by RNA-seq

Increased expression (4):
DUXAP8, SHC3, SPATA18, CHST4

Decreased expression (1):
- ZNF518B (zinc finger protein 518B)

Set: GTEx Pancreas 20-29 vs 50-59
aging signature described by "GTEx [Tissue] [Background Age] vs [Sample Age]" (Genotype Tissue Expression)
